Organism: Mus musculus
Source: Enrichr library MGI Mammalian Phenotype 2017
Set type: genes associated with a phenotype

Genes (13):
Gdf15 Il1r1 Lep Akr1b10 Selenom Cdkn1b Npy6r Wrn Nos3 a Slc30a5 Pomc Esr1

Set: MP:0009292 increased inguinal fat pad weight
